lithium ion transport
Bos taurus, Gene Ontology annotations

The directed movement of lithium ion into, out of or within a cell, or between cells, by means of some agent such as a transporter or pore.

Identifier: GO:0010351
Synonyms: lithium transport
Parent terms: is a metal ion transport
Aspect: biological process
Evidence codes: IEA electronic annotation

Genes annotated directly (1):
- SLC9B2 (solute carrier family 9 member B2): involved in, IEA
